# seed growth

Organism: Arabidopsis thaliana
Source: Gene Ontology annotations
Aspect: biological process
Evidence codes: IGI genetic interaction; IMP mutant phenotype

The increase in size or mass of a seed. A seed is a propagating organ formed in the reproductive cycle of a spermatophyte, derived from the ovule and enclosing an embryo.

Genes annotated directly (4):
- SWEET13 (Nodulin MtN3 family protein): acts upstream of or within, IGI with SWEET14 PMID:27782132
- KNAT7 (homeobox knotted-like protein): acts upstream of or within, IMP PMID:32519347
- LAC2 (laccase 2): involved in, IMP PMID:39202400
- SWEET14 (Nodulin MtN3 family protein): acts upstream of or within, IGI with SWEET13 PMID:27782132

Identifier: GO:0080112
Parent terms: is a developmental growth; part of seed development
